Organism: Homo sapiens
Source: CellMarker 2.0
Tissue: Bone marrow
Condition: Underlying hematologic malignancy

Marker genes (1):
- CD45RA: experiment (PMID 30262565)

Cell type: Terminally differentiated effector memory CD8+ T cell, Bone marrow, Underlying hematologic malignancy
Papers: T-cell receptor-α repertoire of CD8+ T cells following allogeneic stem cell transplantation using next-generation sequencing. Haematologica 2019 (PMID 30262565)
